spermatogenesis variant WBPhenotype:0000670
Caenorhabditis elegans, WormEnrichr library Phenotypes WormBase 2018

Set type: genes associated with a phenotype

Genes (35):
spe-5, ufd-2, vps-33.2, ooc-4, egl-28, fem-1, mdt-6, fog-3, gld-2, mrpl-9, Y54E5A.2, inpp-5K, spe-4, spe-47, let-9, spe-10, ifg-1, fer-14, ife-1, fbf-2, fbf-1, pad-2, spe-44, spe-16, rsp-2,
glp-1, spe-3, R10H10.3, elt-1, spe-18, spe-6, rpn-10, spe-26, rsp-1, spe-42
